Organism: Mus musculus
Source: miEAA, miRBase Seed family mature

microRNAs (1):
- mmu-miR-1199-5p

microRNA set: CUGAGUC
